Gene list: HP_CENTRAL_CORE_REGIONS_IN_MUSCLE_FIBERS
Species: Homo sapiens
Database: MSigDB 2026.2.Hs, Human Phenotype Ontology
Description: Central core regions in muscle fibers. The presence of disorganized areas called cores in the center of muscle fibers. There is a typical appearance of the biopsy on light microscopy, where the muscle cells have cores that are devoid of mitochondria and specific enzymes. Cores are typically well demarcated and centrally located, but may occasionally be multiple and of eccentric. [https://orcid.org/0000-0001-9046-3540, PMID:17504518]
Exact source: HP:0030230

Members (5):
- MICU1 (mitochondrial calcium uptake 1)
- TPM2 (tropomyosin 2)
- PYROXD1 (pyridine nucleotide-disulphide oxidoreductase domain 1)
- ALPK3 (alpha kinase 3)
- RYR1 (ryanodine receptor 1)
